Organism: Homo sapiens
Source: miEAA, miRTarBase mature

microRNAs (16):
hsa-miR-4722-3p hsa-miR-4252 hsa-miR-335-5p hsa-miR-1227-3p hsa-miR-6823-5p hsa-miR-4793-3p hsa-miR-6747-3p hsa-miR-6742-3p hsa-miR-1976 hsa-miR-483-3p hsa-miR-3116 hsa-miR-1178-5p hsa-miR-6727-3p hsa-miR-7703 hsa-miR-661 hsa-miR-4293

microRNA set: TACR2
